Organism: Mus musculus
Source: Alliance of Genome Resources disease annotations
Evidence codes: IEA electronic annotation

Associated genes (2):
- Flt4 (FMS-like tyrosine kinase 4): marker via orthology, IEA based on FLT4 (Hsa)
- Kdr (kinase insert domain protein receptor): marker via orthology, IEA based on KDR (Hsa)

Further genes annotated to more specific terms (7):
Tet2, Axin2, Chka, Rbp4, Ccnd2, Rac1, Ccnd1

Disease: lymphangioma
A benign vascular tumor that is composed of dilated lymphatic channels.
Identifier: DOID:1475
Synonyms: benign lymphangioma; Cavernous Lymphangioma; cavernous lymphangiomas; congenital lymphangioma; Lymphangioendothelioma; Lymphangioendotheliomas
Parent terms: is a benign vascular tumor; is a Lymphatic Vessel Tumors
Child terms with annotated genes: colonic benign neoplasm (7)
